Organism: Homo sapiens
Source: DisGeNET, all sources
Class: Sign or Symptom

Score 0.1 to 0.3 (3):
GCG LEP PYY

Score below 0.1, mostly text-mined (67):
- NPY (neuropeptide Y)
- AGRP (agouti related neuropeptide)
- GLP1R (glucagon like peptide 1 receptor)
- EHMT1 (euchromatic histone lysine methyltransferase 1)
- ZGLP1 (zinc finger GATA like protein 1)
- CCK (cholecystokinin)
- GHSR (growth hormone secretagogue receptor)
- FTO (FTO alpha-ketoglutarate dependent dioxygenase)
- MC4R (melanocortin 4 receptor)
- MLN (motilin)
- POMC (proopiomelanocortin)
- BCHE (butyrylcholinesterase)
- NUCB2 (nucleobindin 2)
- ADIPOQ (adiponectin, C1Q and collagen domain containing)
- GNB3 (G protein subunit beta 3)
- INO80B (INO80 complex subunit B)
- AGER (advanced glycosylation end-product specific receptor)
- BDNF (brain derived neurotrophic factor)
- CD36 (CD36 molecule (CD36 blood group))
- CNR1 (cannabinoid receptor 1)
- CRAT (carnitine O-acetyltransferase)
- DNMT3B (DNA methyltransferase 3 beta)
- ESR1 (estrogen receptor 1)
- GNAS (GNAS complex locus)
- NR3C1 (nuclear receptor subfamily 3 group C member 1)
- HMGB1 (high mobility group box 1)
- HSD11B2 (hydroxysteroid 11-beta dehydrogenase 2)
- IAPP (islet amyloid polypeptide)
- IL6 (interleukin 6)
- INSR (insulin receptor)
- LALBA (lactalbumin alpha)
- LDLR (low density lipoprotein receptor)
- LPP (LIM domain containing preferred translocation partner in lipoma)
- MC3R (melanocortin 3 receptor)
- NELL2 (neural EGFL like 2)
- NMB (neuromedin B)
- CFP (complement factor properdin)
- PGR (progesterone receptor)
- PPARG (peroxisome proliferator activated receptor gamma)
- TAS2R38 (taste 2 receptor member 38)
- MOK (MOK protein kinase)
- RIT2 (Ras like without CAAX 2)
- SLC6A2 (solute carrier family 6 member 2)
- SST (somatostatin)
- TP73 (tumor protein p73)
- FZD4 (frizzled class receptor 4)
- ARTN (artemin)
- EBP (EBP cholestenol delta-isomerase)
- FASTK (Fas activated serine/threonine kinase)
- LPAR3 (lysophosphatidic acid receptor 3)
- SOSTDC1 (sclerostin domain containing 1)
- DESI1 (desumoylating isopeptidase 1)
- MAGEL2 (MAGE family member L2)
- LGR6 (leucine rich repeat containing G protein-coupled receptor 6)
- ARHGAP24 (Rho GTPase activating protein 24)
- MCHR2 (melanin concentrating hormone receptor 2)
- MRGPRX3 (MAS related GPR family member X3)
- MRGPRX4 (MAS related GPR family member X4)
- LYPLAL1 (lysophospholipase like 1)
- GPR151 (G protein-coupled receptor 151)
- SLC35G1 (solute carrier family 35 member G1)
- OXER1 (oxoeicosanoid receptor 1)
- GPRC6A (G protein-coupled receptor class C group 6 member A)
- MRGPRX1 (MAS related GPR family member X1)
- VN1R17P (vomeronasal 1 receptor 17 pseudogene)
- GPR166P (G protein-coupled receptor 166, pseudogene)
- LOC102723971 (lipocalin 1-like)

Disease: Hunger
UMLS: C0020175
